Organism: Homo sapiens
Source: miEAA, miRTarBase mature

microRNAs (4):
hsa-miR-16-5p, hsa-miR-24-3p, hsa-miR-328-3p, hsa-miR-93-3p

microRNA set: RRP12
